Organism: Mus musculus
Source: Rat Genome Database disease ontology annotations
Evidence codes: IAGP association of genotype and phenotype; ISO sequence orthology

Genes annotated directly (1):
- Abhd12 (abhydrolase domain containing 12): IAGP from MouseDO; ISO from CTD; ISO from OMIM; 1 more

Disease: PHARC syndrome
A syndrome that is characterized by polyneuropathy, hearing loss, cerebellar ataxia, retinitis pigmentosa and early-onset cataract.
Identifier: DOID:0080181
Synonyms: ABHD12-RELATED CONDITION; ABHD12-RELATED DISORDERS; PHARC; polyneuropathy, hearing loss, ataxia, retinitis pigmentosa, and cataract; polyneuropathy, hearing loss, ataxia, retinitis pigmentosa and cataract (PHARC); polyneyropathy, hearing loss, ataxia, retinitis pigmentosa, and cataract
Parent terms: is a autosomal recessive disease; is a retinitis pigmentosa; is a polyneuropathy; is a syndrome; is a cataract; is a Ataxia
